GO term: chloride channel activity
Species: Danio rerio
Database: Gene Ontology annotations
Description: Enables the energy-independent facilitated diffusion of a chloride ion through a transmembrane aqueous pore or channel.
Identifier: GO:0005254
Parent terms: is a monoatomic anion channel activity; is a chloride transmembrane transporter activity
Child terms with annotated genes: intracellularly calcium-gated chloride channel activity (6); voltage-gated chloride channel activity (4); intracellularly ATP-gated chloride channel activity (2); extracellularly glycine-gated chloride channel activity (4); GABA-gated chloride ion channel activity (12); pH-gated chloride channel activity (1); volume-sensitive chloride channel activity (4)
Aspect: molecular function
Evidence codes: IBA biological aspect of ancestor; IDA direct assay; IEA electronic annotation; ISS sequence or structural similarity

Genes annotated directly (12):
- best1 (bestrophin 1): enables, IEA; IBA
- best2 (bestrophin 2): enables, IEA; IBA
- best4 (bestrophin 4): enables, IEA; IBA
- cftr (CF transmembrane conductance regulator): enables, IDA PMID:32123813; IEA; ISS
- clcc1 (chloride channel CLIC like 1): enables, IBA
- clcn2b (chloride voltage-gated channel 2b): enables, IDA PMID:25236920
- clcn3 (Cl-/H+ antiporter 3): enables, IBA; IEA
- clic6: enables, IBA
- mfsd8 (major facilitator superfamily domain containing 8): enables, IBA
- slc17a6a (solute carrier family 17 member 6a): enables, ISS
- slc17a6b (solute carrier family 17 member 6b): enables, ISS
- slc17a8 (solute carrier family 17 member 8): enables, ISS

Genes annotated directly: enables, IEA (12):
- abcc4 (ATP binding cassette subfamily C member 4 (PEL blood group))
- clcn5a (Cl-/H+ antiporter 5a)
- clcn5b (Cl-/H+ antiporter 5b)
- clcn6 (Cl-/H+ antiporter 6)
- clic2 (CLIC family member 2)
- gabrb1 (gamma-aminobutyric acid type A receptor subunit beta1)
- gabrb2a (gamma-aminobutyric acid type A receptor subunit beta2a)
- gabrb3 (gamma-aminobutyric acid type A receptor subunit beta3)
- gabrb4 (gamma-aminobutyric acid type A receptor subunit beta4)
- ttyh1 (tweety family member 1)
- ttyh2 (tweety family member 2)
- ttyh3a (tweety family member 3a)

Further genes annotated to more specific terms (18):
gabrr1, gabrp, clcn1a, glra1, glra3, ano2a, gabrr3b, glra4a, glrba, pacc1, gabra1, ttyh2l, ttyh3b, gabrd, gabrg2, gabrr2a, ano2b, gabrz
